# PCNA complex

Organism: Schizosaccharomyces pombe
Source: Gene Ontology annotations
Aspect: cellular component
Evidence codes: IBA biological aspect of ancestor; IDA direct assay; IEA electronic annotation; IPI physical interaction

A protein complex composed of three identical PCNA monomers, each comprising two similar domains, which are joined in a head-to-tail arrangement to form a homotrimer. Forms a ring-like structure in solution, with a central hole sufficiently large to accommodate the double helix of DNA. Originally characterized as a DNA sliding clamp for replicative DNA polymerases and as an essential component of the replisome, and has also been shown to be involved in other processes including Okazaki fragment processing, DNA repair, translesion DNA synthesis, DNA methylation, chromatin remodeling and cell cycle regulation.

Genes annotated directly (1):
- pcn1 (DNA polymerase delta processivity factor): part of, IDA PMID:8663159; IPI PMID:8663159; IDA PMID:9563836; IBA; 1 more

Identifier: GO:0043626
Synonyms: PCNA homotrimer; proliferating cell nuclear antigen complex
Parent terms: is a DNA polymerase processivity factor complex; is a nuclear protein-containing complex
